Disease: cystinuria
Species: Mus musculus
Database: Alliance of Genome Resources disease annotations
Description: An amino acid metabolic disorder that involves the formation of cystine stones in the kidneys, ureter, and bladder.
Identifier: DOID:9266
Synonyms: CSNU; CSNU1; CSNU3; cystinurias; SLC3A1-RELATED CONDITION
Parent terms: is a urolithiasis; is a ureteral disease; is a bladder disease; is a Renal Aminoacidurias; is a amino acid metabolic disorder
Child terms with annotated genes: hypotonia-cystinuria syndrome (1)
Evidence codes: IEA electronic annotation; TAS traceable author statement

Associated genes (2):
- Slc3a1 (solute carrier family 3, member 1): implicated, TAS (Slc3a1<tm1Jat>) PMID:19484501; TAS (Slc3a1<tm1Jat>) PMID:28165480; TAS (Slc3a1<m1Crl>) PMID:25048459; 1 more | implicated via orthology, IEA based on SLC3A1 (Hsa)
- Slc7a9 (solute carrier family 7 (cationic amino acid transporter, y+ system), member 9): implicated, TAS (Slc7a9<tm1Nune>) PMID:12915471 | implicated via orthology, IEA based on SLC7A9 (Hsa)

Further genes annotated to more specific terms (1):
Camkmt
